benign recurrent intrahepatic cholestasis 2
Homo sapiens, Rat Genome Database disease ontology annotations

A benign recurrent intrahepatic cholestasis characterized by autosomal recessive inheritance that has material basis in mutation in the ABCB11 gene on chromosome 2q31.

Identifier: DOID:0070232
Synonyms: benign recurrent intrahepatic cholestasis 2 (BRIC2); benign recurrent intrahepatic cholestasis type 2; BRIC2; BRIC type 2
Parent terms: is a autosomal recessive disease; is a benign recurrent intrahepatic cholestasis
Evidence codes: IAGP association of genotype and phenotype

Genes annotated directly (1):
- ABCB11 (ATP binding cassette subfamily B member 11): IAGP from OMIM; IAGP from ClinVar PMID:10579978; IAGP from ClinVar PMID:12717091; 5 more
